GO term: dynein light intermediate chain binding
Species: Candida parapsilosis CDC317
Database: Gene Ontology annotations
Description: Binding to a light intermediate chain of the dynein complex.
Identifier: GO:0051959
Parent terms: is a protein binding
Aspect: molecular function
Evidence codes: IEA electronic annotation

Genes annotated directly (1):
- DYN1 (dynein heavy chain): enables, IEA
